Organism: Homo sapiens
Source: miEAA, NPInter mature

microRNAs (6):
hsa-miR-4458, hsa-miR-151a-3p, hsa-miR-4500, hsa-miR-98-5p, hsa-miR-379-3p, hsa-miR-3529-5p

microRNA set: ADAMTS15
